Organism: Homo sapiens
Source: Enrichr library Cancer Cell Line Encyclopedia
Set type: genes highly expressed in a cancer cell line relative to other lines
Resource: https://portals.broadinstitute.org/ccle/home

Genes (70):
LOC84989 TNFRSF19 RASL11A LINC00327 LOC401317 LOC100130522 LOC554201 MT1M IL13RA2 ZNF568 DRC5 ALDH8A1 KRT33B TFAP2E LY6G6E RNASE11 MLN KRTAP3-1 NPAS4 GPR20 FOXP2 LOC286177 LOC158376 PRAC2 CDKN2A-AS1
SLC22A24 DDIT4L APOBEC3F PF4V1 LHX5 FBP2 PRAC1 RSPO1 TCF24 ODAD2 CILP2 GCG FAM43B HDAC9 CHST4 GARIN5A VXN ATP8B3 LOC730755 MKX MIR503HG RASL12 THAP3 KRTAP3-2 PRPH2
SLC38A4 NT5C1A OR2J3 LOC100507480 KRTAP5-9 BARX1 BMP5 CCDC140 CUBN SHE OR5K1 RGS5 POFUT3 MGARP S1PR5 LOC100507106 LOC100131354 EMCN CFAP97D1 ULBP3

Gene set: SKUT1 SOFT TISSUE
